NAD-dependent protein lysine deacetylase activity
Canis lupus familiaris, Gene Ontology annotations

Catalysis of the reaction: N(6)-acetyl-L-lysyl-[protein] + NAD+ + H2O = L-lysyl-[protein] + 2''-O-acetyl-ADP-D-ribose + nicotinamide. This reaction transfers an acetyl group from a protein to NAD, producing nicotinamide.

Identifier: GO:0034979
Synonyms: NAD(+)-dependent protein deacetylase
Parent terms: is a NAD-dependent protein lysine deacylase activity
Child terms with annotated genes: histone deacetylase activity, NAD-dependent (6); NAD-dependent protein lysine delactylase activity (1)
Aspect: molecular function
Evidence codes: IEA electronic annotation

Genes annotated directly: enables, IEA (7):
- SIRT1 (sirtuin 1)
- SIRT2 (sirtuin 2)
- SIRT3 (sirtuin 3)
- SIRT4 (sirtuin 4)
- SIRT5 (sirtuin 5)
- SIRT6 (sirtuin 6)
- SIRT7 (sirtuin 7)
